# response to estradiol

Organism: Rattus norvegicus
Source: Gene Ontology annotations
Aspect: biological process
Evidence codes: IBA biological aspect of ancestor; IDA direct assay; IEA electronic annotation; IEP expression pattern; IMP mutant phenotype; ISO sequence orthology; ISS sequence or structural similarity

Any process that results in a change in state or activity of a cell or an organism (in terms of movement, secretion, enzyme production, gene expression, etc.) as a result of stimulus by estradiol, a C18 steroid hormone hydroxylated at C3 and C17 that acts as a potent estrogen.

Genes annotated directly (217):
- Abcb1a: involved in, IEP PMID:23707492
- Abcc2: involved in, IEP PMID:19299525
- Abcc3: involved in, IEP PMID:16554369
- Actr3: involved in, IEP PMID:19095743
- Adcyap1r1: involved in, IEP PMID:15976009
- Agt: involved in, IEP PMID:18388195
- Ahr: involved in, IEP PMID:20176079
- Ak1: involved in, IEP PMID:10383487
- Aldh1a1: involved in, IEP PMID:18202528; IEA
- Aldh1a2: involved in, IEP PMID:15205379; IEA
- Aldh1b1: involved in, IEA
- Aldh2: involved in, IEP PMID:16339744; IEA
- Anxa1: involved in, IEP PMID:17283243
- Apob: involved in, IEP PMID:9402089
- Ar: involved in, IEP PMID:10913783
- Arnt2: involved in, IEP PMID:12859947
- Arpc1b: involved in, IEP PMID:19095743
- Ass1: involved in, IEP PMID:16339744
- Aurka (aurora kinase A): involved in, IEP PMID:15601761
- Bad: involved in, IEP PMID:17196335
- Bdh1: involved in, IEP PMID:1804504
- Bid: involved in, IEP PMID:20803709
- Bmp4: involved in, IEP PMID:16551644; IEP PMID:23325243
- Bmp7: involved in, IEP PMID:15680359
- Brca1: involved in, IEP PMID:14729590
- Brca2: involved in, IEP PMID:14583453
- C3: involved in, IEP PMID:12370124
- Cacna1d: involved in, IEP PMID:19593990
- Calr: involved in, IEP PMID:16339744
- Casp3: involved in, IEP PMID:18598848
- Casp6 (caspase 6): involved in, IEP PMID:12967350
- Casp8: involved in, IEP PMID:18598848
- Casp9: involved in, IEP PMID:18598848
- Cat: involved in, IEP PMID:25038876
- Cbr1: involved in, IDA PMID:3796215
- Cbr1l1: involved in, IDA PMID:3796215
- Cbr1l2: involved in, IDA PMID:3796215
- Ccn2: involved in, IEP PMID:19509476
- Ccna2 (cyclin A2): involved in, IEP PMID:9806355
- Ccnd1 (cyclin D1): involved in, IEP PMID:17055086
- Ccnd2: involved in, IEP PMID:12437973
- Ccne1 (cyclin E1): involved in, IEP PMID:16019103
- Cd36: involved in, IEP PMID:17640331
- Cd36l1: involved in, IEP PMID:17640331
- Cd38: involved in, IEP PMID:14998907
- Cd4: involved in, IEP PMID:2478646
- Cdk2: involved in, IEP PMID:16019103
- Cdkn1b: involved in, IEP PMID:18496635
- Col1a1: involved in, IEP PMID:2456904
- Crp: involved in, IEP PMID:7918685
- Cryab: involved in, IEP PMID:17293487
- Csn1s1: involved in, IBA
- Cst3 (cystatin C): involved in, IEP PMID:16935259
- Ctnnb1: involved in, IEP PMID:22252247; ISS; ISO
- Cxcl1: involved in, IEP PMID:20709317
- Cxcl2: involved in, IEP PMID:20709317
- Cyp19a1: involved in, IEP PMID:21115103; IBA
- Cyp1a2: involved in, IEP PMID:18992763
- Cyp1b1: involved in, IEP PMID:19074971
- Cyp3a9: involved in, IEP PMID:10570034
- Dbh: involved in, IEP PMID:11914591
- Dhh: involved in, IEP PMID:17109907
- Dnmt1: involved in, IEP PMID:22334722
- Dnmt3a: involved in, IEP PMID:22334722
- Dnmt3b: involved in, IEP PMID:22334722
- Drd1: involved in, IEP PMID:20534718
- Drd2: involved in, IEP PMID:28710248
- Dusp1: involved in, IEP PMID:8804359
- Eef2: involved in, IEP PMID:16339744
- Egfr: involved in, IEP PMID:2991264
- Endog: involved in, IEP PMID:24121025
- Eno2: involved in, IEP PMID:16689882
- Esr1: involved in, IEP PMID:9528993; ISO
- Esr2: involved in, IEP PMID:19948032
- Esrra (estrogen related receptor, alpha): involved in, IEP PMID:15458797
- Ets1: involved in, IEP PMID:12725417
- Ezh2: involved in, IEP PMID:25088689
- F3: involved in, IEP PMID:15481788
- F7 (coagulation factor VII): involved in, IEP PMID:20838740
- Fcgr1a: involved in, IEP PMID:24551115
- Fcgr2b: involved in, IEP PMID:21774811
- Fga: involved in, IEP PMID:20838740
- Fgf10: involved in, IEP PMID:15680359
- Flt1: involved in, IEP PMID:11732982
- Fosl2: involved in, IMP PMID:12021174
- Foxj1: involved in, IEP PMID:15171704
- Gc: involved in, IEP PMID:6321624
- Ggt1: involved in, IEP PMID:18291430
- Gh1: involved in, IEP PMID:9681512; ISO
- Ghsr: involved in, IEP PMID:24473434
- Gja1: involved in, IEP PMID:25798059
- Gjb2: involved in, IEP PMID:10342836
- Gpi: involved in, IEP PMID:1501493
- Gpx1: involved in, IEP PMID:17211248
- Gpx4: involved in, IEP PMID:17211248
- Gria1: involved in, IEP PMID:19596275
- Grn (granulin precursor): involved in, IDA PMID:17179653
- Gsk3b: involved in, IEP PMID:22252247
- Gstp1: involved in, IEP PMID:9505896
- Hba-a1: involved in, IEP PMID:20534718
- Hba-a2: involved in, IEP PMID:20534718
- Hif1a: involved in, IEP PMID:17716391
- Hmbs: involved in, IEP PMID:10416826
- Hnrnpd: involved in, IEP PMID:11742537
- Hpgd: involved in, IEP PMID:3478736
- Hsd17b7 (hydroxysteroid (17-beta) dehydrogenase 7): involved in, IEP PMID:9231770
- Hsd3b1: involved in, IEP PMID:16020475
- Hsf1: involved in, IDA PMID:18997291
- Hspa8: involved in, IEP PMID:9990085
- Htr5a: involved in, IEP PMID:17122082
- Htr6: involved in, IEP PMID:17122082
- Ifi27: involved in, IEP PMID:11356686
- Igf1: involved in, IEP PMID:11201330
- Igf2: involved in, IEP PMID:18946176
- Igfbp2: involved in, IEP PMID:10842239
- Ihh: involved in, IEP PMID:17109907
- Il1b: involved in, IEP PMID:17678971; IEP PMID:23194835
- Insig1: involved in, IEP PMID:12801995
- Insr: involved in, IEP PMID:17931855
- Itgam: involved in, IEP PMID:32407868
- Kcnj11: involved in, IEP PMID:23032400
- Ldlr: involved in, IEP PMID:19008317; IEP PMID:3559401
- Lep: involved in, IEP PMID:12412816
- LOC134486712: involved in, IEP PMID:17640331
- Map1b: involved in, IEP PMID:14572470
- Map2: involved in, IEP PMID:21683086
- Mapk1: involved in, IEP PMID:15893655
- Mapk15: involved in, IMP PMID:12917323
- Mbd1: involved in, IEP PMID:22109888
- Mbd2 (methyl-CpG binding domain protein 2): involved in, IEP PMID:22109888
- Mbd3: involved in, IEP PMID:22109888
- Mbd4 (methyl-CpG binding domain 4 DNA glycosylase): involved in, IEP PMID:22109888
- Mecp2: involved in, IEP PMID:22109888
- Mif: involved in, IEP PMID:17324399
- Mir221: involved in, IEP PMID:29957877
- Mir326: involved in, IEP PMID:28710248
- Mir7b: involved in, IEP PMID:28710248
- Mmp15 (matrix metallopeptidase 15): involved in, IEP PMID:19509476
- Mmp3: involved in, IEP PMID:19889233
- Mmp9: involved in, IEP PMID:19889233
- Muc4: involved in, IEP PMID:9618151
- Myc (MYC proto-oncogene, bHLH transcription factor): involved in, IEP PMID:23027806
- Ncoa1: involved in, IEP PMID:9564863; IMP PMID:9808623
- Ncoa2: involved in, IEP PMID:31272713
- Ncor2: involved in, IEP PMID:9564863
- Nkx2-5: involved in, IEP PMID:18832095
- Nos2: involved in, IEP PMID:17919391
- Nos3: involved in, IEP PMID:18004295; IDA PMID:20233295; IEP PMID:21292265
- Npy1r: involved in, IEP PMID:14726443
- Nqo1: involved in, IEP PMID:14672740
- Nr2f2: involved in, IEP PMID:17109907
- Nrf1: involved in, IEP PMID:15994367
- Ntm: involved in, IEP PMID:18627025
- Nts: involved in, IEP PMID:7962697
- Ogg1: involved in, IDA PMID:16182450
- Oprl1 (opioid related nociceptin receptor 1): involved in, IEP PMID:12710984
- Oxt: involved in, IEP PMID:19258489
- Oxtr: involved in, IEP PMID:19258489
- Pam: involved in, IEP PMID:9618561
- Pawr: involved in, IEP PMID:15964511
- Pcna: involved in, IEP PMID:10856886
- Pdgfa: involved in, IEP PMID:14724432
- Pdgfb: involved in, IEP PMID:14724432
- Pdgfra: involved in, IEP PMID:14724432
- Pdgfrb: involved in, IEP PMID:15039427
- Penk: involved in, IEP PMID:12503826
- Pik3r1: involved in, IEP PMID:19462258
- Postn: involved in, IEP PMID:18270434
- Ppp1r9b: involved in, IEP PMID:17443789
- Prdm2: involved in, IDA PMID:10706618
- Prkca: involved in, IMP PMID:18166159
- Prl: involved in, IEP PMID:17122082; IEP PMID:28710248
- Ptch1: involved in, IEP PMID:17109907
- Pten: involved in, IEP PMID:15482376
- Ptger3: involved in, IEP PMID:10819751
- Ptgfr: involved in, IEA; ISO
- Ptgis: involved in, IEP PMID:11823676
- Ptgs2: involved in, IEP PMID:18310519
- Ptk2: involved in, IEP PMID:17412802
- Ptn: involved in, IEP PMID:9846168
- Ramp2: involved in, IEP PMID:15279908
- Rara: involved in, IEP PMID:12193579
- Rbbp8: involved in, IEP PMID:15473135
- Reg3b: involved in, IEP PMID:7758828
- Rgs9: involved in, IEP PMID:15640770
- Rnf4: involved in, IEP PMID:14749358
- Ryr1: involved in, IEP PMID:19593990
- Scp2: involved in, IEP PMID:2474437
- Serpina1: involved in, IEP PMID:1466268
- Sfrp4: involved in, IEP PMID:12063187
- Shh: involved in, IEP PMID:15328011
- Slc34a1: involved in, IEP PMID:18305465
- Slc34a2: involved in, IEP PMID:12893629
- Slc6a1 (solute carrier family 6 member 1): involved in, IEP PMID:15664431
- Slc6a4: involved in, IEP PMID:19168037
- Socs1: involved in, IEP PMID:18325991
- Socs3: involved in, IEP PMID:18325991
- Srd5a1: involved in, IEP PMID:9504773
- Stat3: involved in, IEP PMID:17916759; IEA; ISO
- Strn3: involved in, IDA PMID:18434427
- Stxbp1: involved in, IEP PMID:16951547
- Tacr1: involved in, IEP PMID:10342838
- Tacr3: involved in, IEP PMID:10342838; IDA PMID:12390879
- Tfpi: involved in, IEP PMID:15857755
- Tgfb1: involved in, IEP PMID:15746252; ISS; IEA; ISO
- Tgfb2: involved in, IEP PMID:15746252
- Th: involved in, IEP PMID:11914591
- Txnip: involved in, IEP PMID:15047938
- Ucn: involved in, IEP PMID:16672665
- Urod: involved in, IEP PMID:3945969
- Vdr: involved in, IEP PMID:10724336
- Vegfa: involved in, IEP PMID:8344219
- Vim (vimentin): involved in, IEP PMID:21915674
- Wfdc1 (WAP four-disulfide core domain 1): involved in, IEP PMID:15677758
- Wnt4: involved in, IEP PMID:16551644
- Wnt5a: involved in, IEP PMID:16551644
- Wnt7a: involved in, IEP PMID:16551644

Genes annotated directly: acts upstream of or within, ISO (4):
- Sprr2f (small proline rich protein 2F)
- Errfi1 (ERBB receptor feedback inhibitor 1)
- Sprr2d (small proline-rich protein 2D)
- Areg (amphiregulin)

Genes annotated directly: involved in, ISO (4):
- Foxa1 (forkhead box A1)
- Ghr (growth hormone receptor)
- Socs2 (suppressor of cytokine signaling 2)
- Stat5b (signal transducer and activator of transcription 5B)

Further genes annotated to more specific terms (46):
- Abcg2 (ATP binding cassette subfamily G member 2)
- Aifm1 (apoptosis inducing factor, mitochondria associated 1)
- Aqp4 (aquaporin 4)
- Bcl2l11 (Bcl2-like 11)
- Bcl2l2 (Bcl2-like 2)
- Cartpt (CART prepropeptide)
- Ccdc62 (coiled-coil domain containing 62)
- Ccl2 (C-C motif chemokine ligand 2)
- Cflar (CASP8 and FADD-like apoptosis regulator)
- Crhbp (corticotropin releasing hormone binding protein)
- Ddx18 (DEAD-box helicase 18)
- Enpp2 (ectonucleotide pyrophosphatase/phosphodiesterase 2)
- Glrx (glutaredoxin)
- Gper1 (G protein-coupled estrogen receptor 1)
- H2az1 (H2A.Z variant histone 1)
- Hsd11b1 (hydroxysteroid 11-beta dehydrogenase 1)
- Igf1r (insulin-like growth factor 1 receptor)
- Igfbp3 (insulin-like growth factor binding protein 3)
- Il10 (interleukin 10)
- Il6 (interleukin 6)
- Itga2 (integrin subunit alpha 2)
- Kat5 (lysine acetyltransferase 5)
- Kif18a (kinesin family member 18A)
- Lcor (ligand dependent nuclear receptor corepressor)
- Mims2 (mitochondrial inner membrane scaffold 2)
- Mir23a (microRNA 23a)
- Mmp2 (matrix metallopeptidase 2)
- Msx2 (msh homeobox 2)
- Myod1 (myogenic differentiation 1)
- Myog (myogenin)
- Ncoa3 (nuclear receptor coactivator 3)
- Nefh (neurofilament heavy chain)
- Nefm (neurofilament medium chain)
- Nrip1 (nuclear receptor interacting protein 1)
- Pou4f1 (POU class 4 homeobox 1)
- Pou4f2 (POU class 4 homeobox 2)
- Ppargc1a (PPARG coactivator 1 alpha)
- Ramp3 (receptor activity modifying protein 3)
- Ruvbl2 (RuvB-like AAA ATPase 2)
- Sfrp1 (secreted frizzled-related protein 1)
- Sstr1 (somatostatin receptor 1)
- Sstr2 (somatostatin receptor 2)
- Sstr3 (somatostatin receptor 3)
- Tnfrsf1a (TNF receptor superfamily member 1A)
- Ugt1a1 (UDP glucuronosyltransferase family 1 member A1)
- Zfp703 (zinc finger protein 703)

Identifier: GO:0032355
Synonyms: response to E2 stimulus; response to estradiol stimulus
Parent terms: is a response to lipid; is a response to oxygen-containing compound
Child terms with annotated genes: cellular response to estradiol stimulus (60)
